Synaptic term: structural constituent of presynapse
Species: Homo sapiens
Database: SynGO expert annotations, shown on human orthologs
Identifier: GO:0099181
Parent terms: under structural constituent of synapse
Child terms with annotated genes: structural constituent of active zone (8); structural constituent of presynaptic actin cytoskeleton (1)

Genes annotated directly (2):
- PPFIA2 (PPFI scaffold protein A2): (Cultured neurons, RNAi / shRNA, Electron Microscopy) PMID 23751498
- MAP1A (microtubule associated protein 1A): (Intact tissue, Cultured neurons, Antibody, Confocal, Western blot, Biochemical fractionation, Electron Microscopy) PMID 18971475

Further genes annotated to more specific terms (9):
PCLO ERC2 ERC1 PLS3 RIMS1 RIMS2 BSN CTBP2 RIMBP2
